Organism: Danio rerio
Source: FishEnrichr library GO Biological Process 2018
Set type: genes annotated to a Gene Ontology biological process

Genes (12):
homer2, dlx5a, neurog1, neurod4, tfap2a, si:ch211-170a17.1, lrrn1, dlx3b, st8sia6, htt, tfap2c, fgfr1a

Set: olfactory placode development (GO:0071698)
